Organism: Mus musculus
Source: Enrichr library MGI Mammalian Phenotype Level 4 2024
Set type: genes associated with a phenotype
Resource: http://www.informatics.jax.org/

Genes (11):
Chuk Apaf1 Otx2 Foxf2 Foxc2 Ski Sp3 Vax1 Phc1 Gsc Fgfr2

Set: Abnormal Presphenoid Bone Morphology MP:0004448
